Organism: Homo sapiens
Source: miEAA, GO Annotations indirect mature

microRNAs (2):
- hsa-miR-29c-3p
- hsa-miR-29b-3p

microRNA set: collagen type VII trimer (GO:0005590)
